Organism: Danio rerio
Source: Gene Ontology annotations
Aspect: molecular function
Evidence codes: IBA biological aspect of ancestor; IDA direct assay; IEA electronic annotation; ISS sequence or structural similarity

Genes annotated directly (8):
- slc38a9 (solute carrier family 38 member 9): enables, IDA PMID:29872228; ISS
- slc66a1 (solute carrier family 66 member 1): enables, IBA
- slc7a1a (solute carrier family 7 member 1a): enables, IBA; IEA
- slc7a2 (solute carrier family 7 member 2): enables, IBA; IEA
- slc7a3a (solute carrier family 7 member 3a): enables, IEA
- slc7a3b (solute carrier family 7 member 3b): enables, IEA
- slc7a6 (solute carrier family 7 member 6): enables, ISS; IBA
- tmem44 (transmembrane protein 44): enables, IBA

GO term: L-arginine transmembrane transporter activity
Enables the transfer of L-arginine from one side of a membrane to the other.
Identifier: GO:0061459
Synonyms: arginine transmembrane transporter activity; L-arginine transporter activity
Parent terms: is a basic amino acid transmembrane transporter activity; is a L-amino acid transmembrane transporter activity
Child terms with annotated genes: L-lysine:L-arginine antiporter activity (1)
